peroxisomal membrane transport
Arabidopsis thaliana, Gene Ontology annotations

The directed movement of substances to, from or across the peroxisomal membrane.

Identifier: GO:0015919
Parent terms: is a peroxisomal transport
Child terms with annotated genes: long-chain fatty acid import into peroxisome (1); protein import into peroxisome matrix (12); protein import into peroxisome membrane (4)
Aspect: biological process
Evidence codes: IEA electronic annotation

Genes annotated directly (1):
- APEM9 (3-phosphoinositide-dependent protein kinase-1): involved in, IEA

Further genes annotated to more specific terms (17):
PEX12, PEX19-2, PEX13, PEX7, ABCD1, PEX3-1, LON2, TED3, PEX3, DAL1, PEX10, PEX6, PEX5, PEX1, PEX4, PEX19-1, PEX14
